Organism: Rattus norvegicus
Source: miEAA, GO Annotations indirect mature

microRNAs (1):
- rno-miR-93-5p

microRNA set: synapse pruning (GO:0098883)
